# male pronucleus

Organism: Danio rerio
Source: Gene Ontology annotations
Aspect: cellular component
Evidence codes: IBA biological aspect of ancestor

The pronucleus originating from the spermatozoa that was involved in fertilization.

Genes annotated directly (2):
- stpg1 (sperm-tail PG-rich repeat containing 1): is active in, IBA
- stpg4 (sperm-tail PG-rich repeat containing 4): is active in, IBA

Identifier: GO:0001940
Parent terms: is a pronucleus
